# ZNF717 (zinc finger protein 717)

Organism: Homo sapiens
Source: ChEA3 tissue library, skin
Content: genes co-expressed with the factor in samples of this tissue

Co-expressed genes (300):
EIF5AP3, CTD-2613O8.1, IFIT1P1, SUGT1P2, ATP6V0E1P1, RPSAP13, AKIRIN2P1, BANF1P1, OPN1MW, MLH3, NRG4, RP11-391J13.1, CALML4, AC026271.5, DCAF10, NPM1P9, RP13-210D15.9, ATAD5, MTCO2P19, E2F2, RP11-277I20.3, IQCB1, GPANK1, MLYCD, TRIM45,
ZFP69, RPL23AP32, CRELD2, NEMP2, RP3-365I19.2, RASGRP4, KDM5A, BRCA1, SIRT4, UQCRHP3, RPL23AP39, RIOK1, TRNT1, AGKP1, TATDN2P2, MTFR1, AMZ2P1, ASIC3, RP11-397A15.4, MDH1B, CEP97, RP1-73A14.1, UBE2Q2P1, CPT2, HMGB1P14,
RMI2, MTND2P16, SIDT2, TAF3, NPIPA5, KCNMB3, CEP295, NFE2L2, VEZF1, MTUS2, FAN1, PHIP, WHAMMP2, TTC17, MROH8, CENPU, RNF214, CCDC73, RP11-70F11.2, GRTP1, RBM4B, PRR5-ARHGAP8, KRT90P, IL15RA, SAPCD1,
HPS4, NPIPB1P, RP11-706O15.8, AP000275.65, DAB1, DOP1A, APC, HMGN1P38, CHAF1A, RPS11P5, INIP, ST13P18, RPS15AP10, DDX46, RP5-966M1.7, KB-1683C8.1, RP11-314N13.10, FRMD5, KLF3P1, CDADC1, ZNF876P, RPS14P4, RP11-341D18.2, RP11-397G5.2, ANKRD36C,
RNGTT, RBM20, STRAP, SLC33A1, FHIT, RP11-8P13.1, PEX13, RP3-468K18.5, POU5F1P5, RBM26, ZNF793, RP11-347C12.1, SPG11, RP11-757C15.4, ZNF37BP, PEAR1, SLC12A8, RUSF1, MTHFD2L, GTF2IRD2, SANBR, MT1M, MPPE1, ZNF544, STX1B,
HNRNPCP8, DCST2, NSRP1, RPS11P6, DDX1, ITSN2, ARHGEF19, RP11-613F7.1, LARP4P, LHFPL6, TM4SF19, EEF1AKMT2, SHROOM4, PSMF1, TTLL10, RP11-578F21.1, KIN, PARP6, ATP5PDP2, HGF, HCN3, UGGT2, PRR13P5, RPL21P41, ADGRA3,
RP11-169L17.3, AC002543.2, MTAP, GTPBP3, USP14, PCDHA5, RPL32P3, ARL13A, TIGD7, RPS18P6, DCAF16, POP4, RP3-449O17.1, SMIM10L1, MDM4, THRAP3, ADAMTS3, FAM153CP, GATD1, HERC2P2, RPS20P1, USP43, TRPM3, FNTA, EBAG9,
CCDC148, BX004987.1, NR2C2, ZNF780B, CEP164, ZNF706, UBXN8, ANKRD30A, RP3-340B19.2, ANKRD26, ANKRD18A, PHKB, RP11-404E12.1, HMGN1P10, TRIM60, PTCD2, LRIT3, LL0XNC01-116E7.5, PCDHA10, LILRB1, ZNF594, ACTN4P1, CTSW, RP11-299H22.3, ZC3H10,
VWC2, TSEN2, HELLS, FNBP1P1, TRIM52, ADAT2, SLITRK5, PCDHGA1, IGBP1P1, GOLGA2P11, CCDC144BP, AGMO, DYNLT2B, CICP12, BBS10, TEX11, RP11-252A24.2, PHLDB3, PLA2G12A, CCDC150, SPATA31C1, BAGE2, CMC1, ZFYVE16, POTEE,
AP000769.1, RP11-42L13.3, SUCLA2P2, OR8B6P, CTD-2269E23.3, NPM1P17, MORN1, EIF3FP1, NBPF5P, ZBTB37, PMPCAP1, POTEI, RP11-287D1.3, RP13-492C18.2, OR8B2, RP11-335E8.1, TPTE, DNAJC30, OR8D1, SUCLG2P4, AC000374.1, OR52D1, LMBRD1, MYH4, CCDC144NL,
CTD-2583A14.11, POTEG, DNAJC15, OR8D2, OR8X1P, ALDH7A1, OR8G2P, OR51Q1, OR51I1, OR10D3, AC104389.31, SCAND2P, OR51M1, OR51B6, CRNKL1, RPL32P14, RP11-601H16.1, PCDHA9, RP11-275A14.1, RAB6C-AS1, NF1P6, OR8B10P, AC073091.2, SOX5, GS1-600G8.4,
AKAP8P1, OGT, OR8B8, RP11-536C10.10, ATXN3L, SRSF1P1, NFYAP1, MYH13, OR51B8P, OR51I2, LA16C-3G11.7, OR8B4, PES1P1, MED15P7, ZNF680, OR51J1, MTCYBP22, OR8G3, PPP1R3E, RP11-467M13.3, LYRM9, AC009310.1, HELB, OR8G1, E2F3P2
